Organism: Homo sapiens
Source: miEAA, miRTarBase mature

microRNAs (1):
- hsa-miR-192-5p

microRNA set: RP9P
